GO term: peroxisomal importomer complex
Species: Caenorhabditis elegans
Database: Gene Ontology annotations
Description: A protein complex responsible for transporting proteins into the peroxisomal matrix. An example of this complex is Pex14 found in S. cerevisae which has 9 core components and 12 transient interaction partners.
Identifier: GO:1990429
Synonyms: peroxisomal import pore; peroxisomal protein import machinery
Parent terms: is a transporter complex
Aspect: cellular component
Evidence codes: IBA biological aspect of ancestor

Genes annotated directly (1):
- prx-13 (Peroxisomal membrane protein PEX13): part of, IBA
